Organism: Macaca mulatta
Source: Gene Ontology annotations
Aspect: biological process
Evidence codes: IBA biological aspect of ancestor; IEA electronic annotation

Genes annotated directly (3):
- GPAM (glycerol-3-phosphate acyltransferase, mitochondrial): involved in, IBA
- GPAT2 (glycerol-3-phosphate acyltransferase 2, mitochondrial): involved in, IBA
- LOC114675509: involved in, IBA

Genes annotated directly: involved in, IEA (13):
- ABHD4 (abhydrolase domain containing 4, N-acyl phospholipase B)
- GNPAT (glyceronephosphate O-acyltransferase)
- LOC718510
- LPCAT2 (lysophosphatidylcholine acyltransferase 2)
- PGP (phosphoglycolate phosphatase)
- PLA2G15 (phospholipase A2 group XV)
- PLA2G4A (phospholipase A2 group IVA)
- PLA2G4B (phospholipase A2 group IVB)
- PLA2G4C (phospholipase A2 group IVC)
- PLA2G4D (phospholipase A2 group IVD)
- PLA2G4E (phospholipase A2 group IVE)
- PLA2G4F (phospholipase A2 group IVF)
- PNPLA3 (patatin like phospholipase domain containing 3)

Further genes annotated to more specific terms (220):
PISD, PLCL1, TTC7B, DGKE, PTEN, LIPH, PLA2G2D, MBOAT1, ABHD18, MTMR6, PIK3C2B, A0A5F7ZPL9, LPGAT1, PIGA, PLCL2, PI4K2A, DGKI, SYNJ2, IP6K2, GDPD3, MTMR9, PLCE1, PIK3CA, PLA2G3, HOGA1,
PIGW, PIGG, PLCB3, CEPT1, PCYT1B, MCM8, LCAT, PTDSS2, PIGN, PLCB2, DGKQ, TTC7A, PIK3CG, LIPI, PLA2G6, ABHD12, PLA2G7, LPIN1, UVRAG, PCYT2, PLA2G5, CLN3, MPPE1, PCYT1A, ETNK1,
PIP4K2C, SACM1L, PIK3CB, ABHD5, MTMR7, PIP5K1C, TMEM150A, PIP4P2, INPP5J, PLA2G2A, TAMM41, PGAP4, CWH43, ITPKA, PGAP2, HYCC2, PIGL, INPP5B, PTPMT1, PIP5K1A, GPAT4, PIP4K2A, IMPA2, PIP5KL1, PLCB1,
PLAAT1, PIGV, PIGO, ABHD8, PLAAT4, ABHD16A, ABHD6, PIK3CD, CHPT1, DGKD, PIK3R4, LOC717517, NAPEPLD, PIGS, INPP5E, DGKK, PITPNM1, LPCAT4, PIGM, PON1, LPCAT1, PLAAT3, PLCH1, SLC44A1, INPP4B,
PIGZ, PNPLA7, BPNT1, PLAAT5, ITPKC, PITPNM2, PLCG1, DGKG, MTMR8, PIP4K2B, NAAA, DPM1, DGKB, HYCC1, SELENOI, PIKFYVE, PI4KB, PIGX, ITPKB, CDIPT, PIK3C2A, MBOAT7, PLA2G2E, PLA2G2F, SLC44A5,
SMG1, DGKZ, SYNJ1, PI4K2B, ARV1, CETP, PIGC, PGS1, SLC44A3, DGKH, MTMR2, OCRL, PLCH2, IMPA1, MTM1, PIGK, MTMR4, PIP4P1, PIGP, A0A5F8A3Q1, FIG4, CDS2, BPNT2, OSBPL8, OSBPL5,
ETNK2, PIGQ, INPP5A, ATG14, GDPD1, PLCB4, PIGB, HDHD5, HADHA, PLA2G2C, PLA2G1B, CRLS1, PTDSS1, INPPL1, PRDX6, IP6K3, PIP5K1B, DGKA, LPCAT3, INPP5F, PLCD1, APOA1, PIK3C3, PLD2, SMPD4,
INPP4A, EFR3B, PIK3C2G, ACP6, LCLAT1, ABHD16B, PIGF, PLCG2, INPP5K, PLD1, NR1H3, CDS1, AGPAT2, PIGH, MTMR3, AGPAT5, CHKB, CHKA, ENPP2, MTMR1, PGAP3, APOA4, IP6K1, AGPAT1, FAR1,
PIGU, ABHD3, PNPLA8, VAC14, TMEM41A, INPP5D, ABCA3, INPP1, MBOAT2, SLC44A4, SLC44A2, PI4KA, SERAC1, APOA2, OC90, ABHD12B, TAFAZZIN, PEMT, GPCPD1, BECN1

GO term: glycerophospholipid metabolic process
The chemical reactions and pathways involving glycerophospholipids, any derivative of glycerophosphate that contains at least one O-acyl, O-alkyl, or O-alkenyl group attached to the glycerol residue.
Identifier: GO:0006650
Synonyms: glycerophospholipid metabolism; phosphoglyceride metabolic process; phosphoglyceride metabolism
Parent terms: is a phospholipid metabolic process; is a glycerolipid metabolic process
Child terms with annotated genes: GPI anchor metabolic process (26); phosphatidylserine metabolic process (16); phosphatidylethanolamine metabolic process (21); CDP-diacylglycerol metabolic process (4); platelet activating factor metabolic process (6); phosphatidylcholine metabolic process (49); phosphatidylglycerol metabolic process (23); phosphatidic acid metabolic process (24); glycerophospholipid biosynthetic process (147); glycerophospholipid catabolic process (24); phosphatidylinositol metabolic process (65); 1-phosphatidyl-1D-myo-inositol 4,5-bisphosphate metabolic process (6); 1-phosphatidyl-1D-myo-inositol 3,5-bisphosphate metabolic process (3); phosphatidylinositol 5-phosphate metabolic process (1); lysobisphosphatidic acid metabolic process (2)
